Organism: Rattus norvegicus
Source: Gene Ontology annotations
Aspect: biological process
Further genes annotated only to more specific terms: 523
Evidence codes: IBA biological aspect of ancestor; IEA electronic annotation; ISO sequence orthology; ISS sequence or structural similarity

Genes annotated directly (6):
- Card11 (caspase recruitment domain family, member 11): acts upstream of or within, ISO
- Cd3e (CD3 epsilon subunit of T-cell receptor complex): acts upstream of or within, ISO
- Cd86 (CD86 molecule): involved in, IEA
- Lax1: acts upstream of or within, ISO | involved in, IBA
- Slamf1: involved in, IEA
- Slc39a6 (solute carrier family 39 member 6): involved in, ISS; IEA; ISO

GO term: lymphocyte activation
A change in morphology and behavior of a lymphocyte resulting from exposure to a specific antigen, mitogen, cytokine, chemokine, cellular ligand, or soluble factor.
Identifier: GO:0046649
Parent terms: is a leukocyte activation
Child terms with annotated genes: establishment of lymphocyte polarity (8); immunological synapse formation (14); lymphocyte activation involved in immune response (139); lymphocyte differentiation (315); natural killer cell activation (56); T cell activation (361); B cell activation (196); lymphocyte proliferation (91)
